# PMC2803786__F2

Organism: Homo sapiens
Source: Harmonizome dataset PFOCR Pathway Figure Associations 2023
Set type: pathway

Network analysis of the top 250 predictor genes (Pathway Figure Optical Character Recognition, )

Genes (25):
CEBPG, DUSP4, SSRP1, CAV2, WASL, HTATSF1, VPS16, CXCR4, SUMO3, CST3, HSPA4, HLA-F, SAA1, RHOB, SRRM2, VAMP3, KRT6B, GBP1, IRF9, AHR, TAP1, AMFR, ASCC3, CACNA2D2, MYCBP

Study: PMC2803786
Link: https://pfocr.wikipathways.org/figures/PMC2803786__F2.html
